Compound: ALCURONIUM
Species: Homo sapiens
Database: Probes & Drugs

Targets (4):
- CHRNA7 (cholinergic receptor nicotinic alpha 7 subunit): inhibitor
- CHRM2 (cholinergic receptor muscarinic 2): positive allosteric modulator; biochemical pActivity 8.7; cellular pActivity 4.89; drug target
- CHRNA4 (cholinergic receptor nicotinic alpha 4 subunit): biochemical pActivity 5.41
- KCNH2 (potassium voltage-gated channel subfamily H member 2): biochemical pActivity 5.65
